Organism: Homo sapiens
Source: KEA3, ARCHS4.coexp library
Content: genes co-expressed with the kinase across public RNA-seq samples

Co-expressed genes (300):
KLHDC8B, RABIF, CSDC2, EMC3, TMEM219, RPL37A, NRIP3, LYPLA2, ZC4H2, TRBV7-5, DYNLT2B, MAP6, RFXANK, INAFM1, PSTPIP2, PF4, MRPL2, DDAH2, FAM229B, PPBP, GET1, LY6G6D, NT5M, GSTA6P, E2F6P4,
GP6, CXCR2P1, SAMD14, GFI1B, ELOB, PLAUR, ARMCX6, GABARAPL2, CTSA, LGALS12, ELOVL7, CXCL3, CTNS, COX4I1, ATP6V0B, DGUOK, TXNL4B, KIF28P, REM2, KLHL35, WDR83OS, SCGB1C1, MANBAL, CIMAP1B, GASK1A,
COMMD5, DXO, ZNF446, ISLR2, DPCD, CCL3L3, MEA1, DYNLT1, TUBB2A, TNFAIP6, HCFC1R1, LAMTOR1, MRPS24, RPL29P32, IFFO1, VPS28, EDF1, CCRL2, MRPL53, IFI27L2, VAMP4, MAD2L1BP, MYL6, RAB32, NDUFS5,
CABP5, PTCRA, CLEC1B, ILK, SLAMF7, DDX11L10, TUBB2B, SAT2, GPR137, LIMS1, CYTH2, PDLIM7, PYDC1, MAGED4B, DNAL4, RPL36, ESAM, UBL5, NDUFA11, EHD1, FUZ, SPSB3, GLA, CHMP1A, BSCL2,
CEP72, H2AC6, CCDC184, RUFY1, MCRIP1, BBS9, CXCL8, VKORC1, KMO, MARCHF2, EIF1, PTGS1, CFAP161, RSPH9, COX8A, DDX11L9, RPS15AP38, AGPAT1, RNASEK, LAMTOR4, PHPT1, CD300C, RGS18, PNKD, DCTN3,
SWI5, TSPAN33, LHX2, NAT8B, RGS10, PCNPP3, CHMP6, TEN1, CETN2, DDX11L2, BEND2, ABHD16A, TRAPPC1, ATAT1, DNAJC4, FERMT3, SERPINB2, HEXIM2, PRR7, SCGB1C2, BANP, NT5C3A, TIMM17B, PACS2, CUTA,
CCDC28B, MAX, DHRS7B, CAVIN2, ASIC3, RAB11B, ALOX12, H3P6, H3-3A, WDR54, ZGLP1, FKBP1B, GAP43, ALKBH7, RAB24, TREML1, YIPF3, GPR108, RPL23AP30, CARD19, UBE2E3, WASH6P, TRIM40, TMEM40, FAM32A,
LDAF1, SPDYC, PFDN5, NEDD8, BBC3, ATP6V1F, PPBPP2, GSTO1, TRMT61A, PRELID2P1, TUBA8, WHR1B, NFKBIL1, UPP1, PLEK, MIR1199, SMIM5, GABARAP, BARHL2, WBP1, RGS6, DAD1, WFIKKN1, ANAPC11, RPS19,
GP1BA, NINJ1, MAGED2, DPYSL5, CDKN2D, SNN, PPP1R11, ZNF736P3Y, TMEM91, MRPS18A, MAP3K7CL, ATP5MC2, GP9, SPX, TALDO1, CHMP2A, FRMD3, E4F1, BCL2A1, NCBP2L, ENKUR, RPL23AP7, SUPT4H1, POLR2G, RNF5,
TAGLN2, UBXN1, AQP9, MFSD2B, IL36G, ACRBP, TUBA1A, IFI27L1, TUBB1, IFI35, EIF1B, PGLS, FAM110A, ZNF622, SMIM3, ZFAND2A, ACOD1, MDP1, PF4V1, SURF6, NDUFA6, NDUFAF3, CNIH2, GPX4, TRPT1,
CXXC1P1, BAD, DALRD3, DGCR6L, SVBP, IL1RN, BID, RNF181, YIF1B, B3GALT4, ZNF185, SDF2, KRT18P26, GPC2, SLC2A6, ADA, AP2S1, EGLN2, CHST14, OST4, PAIP2, PTP4A2P2, COX6B1, INA, CMTM5,
LAMTOR2, RNF208, POLR3DP1, LY6G6F, ISG20, SMOX, MOB2, BPIFB3, RRM2P3, PRDX5, AQP10, THEM5, TMEM205, NAPA, SLC26A10P, PEF1, RTL8C, OR2B6, SF3B5, ADORA2A, CHCHD2, TSPAN18, CLEC12A, EMP3, CCL3L1

Kinase: STK19 (winged helix repair factor 1)
